# ichthyosis vulgaris

Organism: Caenorhabditis elegans
Source: Alliance of Genome Resources disease annotations
Evidence codes: IEA electronic annotation

An ichthyosis that has material basis in heterozygous mutation in the filaggrin gene (FLG) on chromosome 1q21 and is characterized by dead skin cells accumulate in thick, dry scales on your skin's surface.

Associated genes (1):
- dhcr-7 (7-dehydrocholesterol reductase): implicated via orthology, IEA based on Lbr (Mmu)

Identifier: DOID:1702
Synonyms: ichthyosis simplex; ichthyosis simplices
Parent terms: is a autosomal dominant disease; is a ichthyosis; is a Genetic Skin Diseases
